HAND1 (heart and neural crest derivatives expressed 1)
Homo sapiens, ChEA3 tissue library, pancreas

Content: genes co-expressed with the factor in samples of this tissue

Co-expressed genes (300):
RP11-69M1.1, SHISA3, PCNAP1, LDHAL6DP, LUM, MTND4P8, MARK2P12, RPL31P40, RP11-767C4.1, RPL32P35, RP11-557C9.1, TYRP1, FAT1P1, RP11-672A2.7, MESTP3, RP11-72K17.1, PRELID3BP8, RP11-224O19.4, PROK1, CTD-2517O10.5, AWAT2, OR1AA1P, RPS17P14, RP11-277J24.1, RP11-478B11.2,
OR6C65, CYP46A4P, MTND6P17, EEF1GP7, RP11-72I2.1, OR10G4, SOHLH1, RPL36P18, KB-1562D12.3, MRPL42P6, RP11-231N9.1, RP13-644M16.2, RHOXF1P2, RP11-320N7.1, IGFBP3, RP11-707G14.8, OPN1MW2, RP11-746P2.6, SOSTDC1, RP11-781P14.3, C19orf67, RP11-406H23.5, NUDT10, CTB-20D2.1, RP11-717A5.1,
CTD-2049O17.1, RP11-151G12.2, RP1-37N7.5, RPS3P1, DEFB135, COX6CP3, DCN, TEX46, CTD-2540L5.9, RPL39P6, RPS6P7, PRDM6, CTD-2336H13.1, RP11-21M7.2, FSHR, RPS3AP14, CLIC4P1, SLN, RSPO2, HCRTR2, RP11-181D18.4, RNASEH1P2, RP13-147D17.1, RP11-807H22.5, OR13F1,
CTC-498M16.3, TNNI1, TMEM35A, CCDC3, RP11-62H7.2, OR10G9, RNASEH1P1, ADAM18, CCDC160, RPS3AP15, MCRIP2P1, ATP6V1G1P3, RP11-673D15.7, PITX2, RP11-235G24.2, BAMBI, RP13-347D8.7, B3GNTL1P1, ALOX15, PHEX, RPL26P3, RP4-799G3.1, ZCCHC12, PLAC1, RP11-368J22.2,
SERTM2, GSTA8P, XXBAC-BPGBPG34I8.1, RP11-379B18.1, ANGPTL6, KB-1592A4.16, RP11-629F19.1, NDUFA3P3, RP11-349G13.1, AC117947.1, RP1-27C22.1, MPTX1, MTND5P9, APOA5, RP11-49K24.5, TMEM98, RPSAP23, TPPP2, RP4-687K1.2, CTC-260E6.9, OR7E10P, RP11-305O4.2, RARRES2P1, ST6GALNAC3, DLX5,
MAP1LC3P, RHOXF1P3, TMEM88, CH507-42P11.1, SLC5A12, AC009133.22, AP005242.1, KDELR3, RP11-486G15.1, RP11-815I9.5, OR5A1, CCDC177, RPSAP40, MEST, CFHR5, ZMYND19P1, ADRB3, TMPOP2, PRPSAP2, SLC39A2, RP4-612C19.2, IL36G, PRR13P2, RP11-296O14.2, PRAC1,
RPS7P12, OLFML1, RP11-50I19.1, CTD-2375G15.1, RP11-261B23.2, AC023271.1, RP11-434D2.11, RERG, TCF21, GPC3, NHERF1, OPN1MW, PCDH11X, PHB1P13, DOK4, ZIC3, ARL4AP2, AC090774.2, SULT1E1, RPL7AP3, CTD-2503O16.1, MLLT11, AC021876.4, RBMX2P1, TEX55,
H1-1, FGF10, HHIP, GPR20, TMEM185A, RCN2, RSPRY1, RP11-548K12.2, PTN, CHCHD4P3, TPI1, DNAAF2, TSBP1, PCNPP3, RP4-798A17.5, BHMT, MGARP, RP11-144C15.2, TRPC5OS, SLITRK3, RP11-347H15.3, CTD-2265D6.2, RARS2, RP11-304C12.4, EGFLAM,
MORF4L2, UBE2E2, RP11-545M17.2, LDHA, RPL7AP65, RP11-626I20.1, PLPP7, RP3-405J10.5, RP11-78F17.3, ERLEC1P1, GLYATL2, SPRR2F, ITLN2, GNRH2, RSPO3, MTMR8, SMIM17, WASF1, PDE1A, ID2, FEZ1, SETP12, ZNF232, GPR171, IGSF23,
LIN52, PON2, EXTL2, AC007560.1, DCPH1, RP11-576C12.1, C19orf12, RP11-113C12.4, CA14, SMTNL2, FAM110B, CSDC2, TMEM200B, ELAVL1, EOLA2, PPM1AP1, MARCHF3, BST2, PPEF1, AC006994.1, AC009948.7, AP000866.1, PJA1, RP11-60E8.4, RPSAP74,
RP11-23J9.6, SERBP1P6, PPP1R27, CYP4X1, KLHDC8B, AL121657.4, MAGED1, LRRC63, FBXL21P, CTD-2021K4.1, HDAC2, ALX1, NREP, BEND7P1, RP13-644M16.3, ZNF610, NAT2, RPS26P11, BOLA2P3, ENO3, RP11-747H12.5, TTLL1, RP13-395E19.4, PPIL4, TMED9,
RP11-163G10.4, MAGED2, RS1, RP11-91P24.1, GATA5, RP11-662B19.1, C20orf96, INHBC, HEY1, SERBP1P5, S100G, UPK3A, TBX22, RPL37P15, VSIG10L, MTNR1A, MACROH2A2, MAB21L2, AC226119.4, SLC2A14, MFAP2, RP11-84A14.6, RP1-138B7.4, ECI2, YIPF5
